Organism: Homo sapiens
Source: MSigDB 2026.2.Hs, Human Phenotype Ontology

Members (17):
- ABCC6 (ATP binding cassette subfamily C member 6)
- CTNS (cystinosin, lysosomal cystine transporter)
- CYP27B1 (cytochrome P450 family 27 subfamily B member 1)
- CYP2R1 (cytochrome P450 family 2 subfamily R member 1)
- DMP1 (dentin matrix acidic phosphoprotein 1)
- ENPP1 (ectonucleotide pyrophosphatase/phosphodiesterase 1)
- ESR1 (estrogen receptor 1)
- GPR35 (G protein-coupled receptor 35)
- MST1 (macrophage stimulating 1)
- NPR2 (natriuretic peptide receptor 2)
- NPR3 (natriuretic peptide receptor 3)
- SEMA4D (semaphorin 4D)
- SLC34A1 (solute carrier family 34 member 1)
- SLC34A3 (solute carrier family 34 member 3)
- TCF4 (transcription factor 4)
- VCP (valosin containing protein)
- VMA22 (vacuolar ATPase assembly factor VMA22)

Gene set: HP_ELEVATED_TISSUE_NON_SPECIFIC_ALKALINE_PHOSPHATASE
Elevated tissue non-specific alkaline phosphatase. An abnormally increased level of alkaline phosphatase, tissue-nonspecific isozyme in the blood. [https://orcid.org/0000-0002-0736-9199]
Exact source: HP:0010679
